nephroblastoma
Homo sapiens, DISEASES (Jensen lab), knowledge channel; confidence from 1 to 5

A kidney cancer that affects the kidneys and typically occuring in children.

Identifier: DOID:2154
Synonyms: bilateral Wilms tumor; childhood renal Wilms' cancer; nephroblastomas; renal Wilms tumor; Wilm's tumor; Wilms tumor
Parent terms: is a kidney cancer; is a Complex and Mixed Neoplasms; is a Hereditary Neoplastic Syndromes
Child terms with annotated genes: WAGR syndrome (3); Denys-Drash syndrome (1)

Genes annotated directly: confidence 5, MedlinePlus (10):
H19 AMER1 TP53 DGCR8 WT1 CTNNB1 POU6F2 DROSHA REST IGF2

Further genes annotated to more specific terms (2):
PAX6 BDNF
